Organism: Homo sapiens
Source: Enrichr library GeDiPNet 2023
Set type: genes associated with a disease
Resource: http://gedipnet.bicnirrh.res.in/

Genes (14):
- CACNA1S (calcium voltage-gated channel subunit alpha1 S)
- CNTN1 (contactin 1)
- HACD1 (3-hydroxyacyl-CoA dehydratase 1)
- KY (kyphoscoliosis peptidase)
- MYH7 (myosin heavy chain 7)
- MYL1 (myosin light chain 1)
- NEB (nebulin)
- RYR1 (ryanodine receptor 1)
- SCN4A (sodium voltage-gated channel alpha subunit 4)
- SELENON (selenoprotein N)
- TNNC2 (troponin C2, fast skeletal type)
- TPM2 (tropomyosin 2)
- TPM3 (tropomyosin 3)
- TTN (titin)

Gene list: Congenital Myopathy
